# NADP+ biosynthetic process

Organism: Arabidopsis thaliana
Source: Gene Ontology annotations
Aspect: biological process
Evidence codes: IBA biological aspect of ancestor; IDA direct assay; IEA electronic annotation; IMP mutant phenotype; TAS traceable author statement

The chemical reactions and pathways resulting in the formation of nicotinamide adenine dinucleotide phosphate (NADP+) from NAD+. NADP+ is a coenzyme that interconverts with its reduced form, NADPH, in many redox and biosynthetic reactions.

Genes annotated directly (4):
- AT1G04280 (P-loop containing nucleoside triphosphate hydrolases superfamily protein): involved in, IDA PMID:31554701; IBA
- NADK1 (NAD kinase 1): acts upstream of or within, TAS PMID:15711971 | involved in, IEA; IBA
- NADK2 (NAD kinase 2): involved in, IEA; IBA
- NADK3 (NAD(H) kinase 3): acts upstream of or within, TAS PMID:15347288; IMP PMID:16856986

Identifier: GO:0006741
Synonyms: NADP (oxidized) biosynthesis; NADP (oxidized) biosynthetic process; NADP (reduced) biosynthesis; NADP (reduced) biosynthetic process; NADP anabolism; NADP biosynthesis
Parent terms: is a purine nucleotide biosynthetic process; is a NADP+ metabolic process; is a nicotinamide nucleotide biosynthetic process; is a NAD+ metabolic process
